Organism: Homo sapiens
Source: DisGeNET, all sources
Class: Neoplastic Process

Score 0.1 to 0.3 (6):
CRP, MTOR, IL2, KDR, VEGFA, CD274

Score below 0.1, mostly text-mined (139):
- IFNA1 (interferon alpha 1)
- IFNA13 (interferon alpha 13)
- PDCD1 (programmed cell death 1)
- STAT3 (signal transducer and activator of transcription 3)
- CA9 (carbonic anhydrase 9)
- IFNA2 (interferon alpha 2)
- ABCB1 (ATP binding cassette subfamily B member 1)
- TP53 (tumor protein p53)
- AXL (AXL receptor tyrosine kinase)
- CTLA4 (cytotoxic T-lymphocyte associated protein 4)
- FLT1 (fms related receptor tyrosine kinase 1)
- GJB1 (gap junction protein beta 1)
- SMUG1 (single-strand-selective monofunctional uracil-DNA glycosylase 1)
- COL18A1 (collagen type XVIII alpha 1 chain)
- JAG1 (jagged canonical Notch ligand 1)
- AKT1 (AKT serine/threonine kinase 1)
- CSF2 (colony stimulating factor 2)
- IL4 (interleukin 4)
- ENPP3 (ectonucleotide pyrophosphatase/phosphodiesterase 3)
- TFE3 (transcription factor binding to IGHM enhancer 3)
- CUBN (cubilin)
- ABCG2 (ATP binding cassette subfamily G member 2 (JR blood group))
- MIR942 (microRNA 942)
- ABO (ABO, alpha 1-3-N-acetylgalactosaminyltransferase and alpha 1-3-galactosyltransferase)
- ACLY (ATP citrate lyase)
- ACVRL1 (activin A receptor like type 1)
- ALB (albumin)
- ANXA1 (annexin A1)
- ANXA6 (annexin A6)
- APOB (apolipoprotein B)
- APRT (adenine phosphoribosyltransferase)
- C5AR1 (complement C5a receptor 1)
- MS4A1 (membrane spanning 4-domains A1)
- CD80 (CD80 molecule)
- CCR7 (C-C motif chemokine receptor 7)
- CYP3A4 (cytochrome P450 family 3 subfamily A member 4)
- CYP3A5 (cytochrome P450 family 3 subfamily A member 5)
- EPHA2 (EPH receptor A2)
- EIF4EBP1 (eukaryotic translation initiation factor 4E binding protein 1)
- EPHB2 (EPH receptor B2)
- FGF2 (fibroblast growth factor 2)
- FGF13 (fibroblast growth factor 13)
- FGFR2 (fibroblast growth factor receptor 2)
- FLT3 (fms related receptor tyrosine kinase 3)
- FLT4 (fms related receptor tyrosine kinase 4)
- FOLH1 (folate hydrolase 1)
- GPT (glutamic--pyruvic transaminase)
- HLA-DOA (major histocompatibility complex, class II, DO alpha)
- HLA-DQA1 (major histocompatibility complex, class II, DQ alpha 1)
- HLA-DRB1 (major histocompatibility complex, class II, DR beta 1)
- HLA-G (major histocompatibility complex, class I, G)
- HMGA1 (high mobility group AT-hook 1)
- ICAM1 (intercellular adhesion molecule 1)
- IFI27 (interferon alpha inducible protein 27)
- IL2RA (interleukin 2 receptor subunit alpha)
- IL6 (interleukin 6)
- CXCL8 (C-X-C motif chemokine ligand 8)
- CXCR1 (C-X-C motif chemokine receptor 1)
- IL13 (interleukin 13)
- IL15 (interleukin 15)
- IDO1 (indoleamine 2,3-dioxygenase 1)
- ISG20 (interferon stimulated exonuclease gene 20)
- MET (MET proto-oncogene, receptor tyrosine kinase)
- MFAP1 (microfibril associated protein 1)
- MME (membrane metalloendopeptidase)
- MMP2 (matrix metallopeptidase 2)
- NUCLEOLIN (nucleolin multifunctional protein)
- NME1 (NME/NM23 nucleoside diphosphate kinase 1)
- SERPINE1 (serpin family E member 1)
- SERPINB2 (serpin family B member 2)
- PEG3 (paternally expressed 3)
- PGF (placental growth factor)
- PIK3CA (phosphatidylinositol-4,5-bisphosphate 3-kinase catalytic subunit alpha)
- PIK3CB (phosphatidylinositol-4,5-bisphosphate 3-kinase catalytic subunit beta)
- PIK3CD (phosphatidylinositol-4,5-bisphosphate 3-kinase catalytic subunit delta)
- PIK3CG (phosphatidylinositol-4,5-bisphosphate 3-kinase catalytic subunit gamma)
- PITX1 (paired like homeodomain 1)
- PKLR (pyruvate kinase L/R)
- MAPK1 (mitogen-activated protein kinase 1)
- PSMD9 (proteasome 26S subunit, non-ATPase 9)
- PTEN (phosphatase and tensin homolog)
- PTGS2 (prostaglandin-endoperoxide synthase 2)
- PTHLH (parathyroid hormone like hormone)
- RNPEP (arginyl aminopeptidase)
- RPL17 (ribosomal protein L17)
- CCL21 (C-C motif chemokine ligand 21)
- SLC12A2 (solute carrier family 12 member 2)
- SNCA (synuclein alpha)
- AURKA (aurora kinase A)
- TIMP2 (TIMP metallopeptidase inhibitor 2)
- TSC2 (TSC complex subunit 2)
- TTR (transthyretin)
- TYMS (thymidylate synthetase)
- VCAM1 (vascular cell adhesion molecule 1)
- VHL (von Hippel-Lindau tumor suppressor)
- VIM (vimentin)
- PAX8 (paired box 8)
- CXCR4 (C-X-C motif chemokine receptor 4)
- EOMES (eomesodermin)
- ULK1 (unc-51 like autophagy activating kinase 1)
- DYNLL1 (dynein light chain LC8-type 1)
- NRP2 (neuropilin 2)
- PER2 (period circadian regulator 2)
- VNN2 (vanin 2)
- ADIPOQ (adiponectin, C1Q and collagen domain containing)
- NTN1 (netrin 1)
- SPATA2 (spermatogenesis associated 2)
- DLEC1 (DLEC1 cilia and flagella associated protein)
- DLC1 (DLC1 Rho GTPase activating protein)
- ZNRD2 (zinc ribbon domain containing 2)
- DCTN6 (dynactin subunit 6)
- SETD2 (SET domain containing 2, histone lysine methyltransferase)
- HILPDA (hypoxia inducible lipid droplet associated)
- FOXP3 (forkhead box P3)
- TMED7 (transmembrane p24 trafficking protein 7)
- ADIPOR1 (adiponectin receptor 1)
- KRT20 (keratin 20)
- UGT1A1 (UDP glucuronosyltransferase family 1 member A1)
- PBRM1 (polybromo 1)
- GALNT10 (polypeptide N-acetylgalactosaminyltransferase 10)
- PELI1 (pellino E3 ubiquitin protein ligase 1)
- ADIPOR2 (adiponectin receptor 2)
- FBXO11 (F-box protein 11)
- PDGFD (platelet derived growth factor D)
- UBASH3B (ubiquitin associated and SH3 domain containing B)
- PRDM6 (PR/SET domain 6)
- AZIN2 (antizyme inhibitor 2)
- RBM45 (RNA binding motif protein 45)
- DAB2IP (DAB2 interacting protein)
- GADL1 (GAD like acidic amino acid decarboxylase 1)
- TICAM2 (TIR domain containing adaptor molecule 2)
- MIR155 (microRNA 155)
- MIR19A (microRNA 19a)
- MIR215 (microRNA 215)
- MIR376B (microRNA 376b)
- MIR484 (microRNA 484)
- TMED7-TICAM2 (TMED7-TICAM2 readthrough)
- RPL17-C18orf32 (RPL17-C18orf32 readthrough)
- H3P23 (H3 histone pseudogene 23)

Disease: Metastatic Renal Cell Cancer
UMLS: C0278678
